Organism: Homo sapiens
Source: miEAA, NPInter mature

microRNAs (5):
hsa-miR-136-3p, hsa-miR-184, hsa-miR-423-5p, hsa-miR-491-3p, hsa-miR-877-3p

microRNA set: SH2B1
